Organism: Homo sapiens
Source: Enrichr library Rare Diseases AutoRIF ARCHS4 Predictions
Set type: genes associated with a disease
Resource: https://amp.pharm.mssm.edu/geneshot/

Genes (200):
ABCA2, ABR, ACAP3, ADAM11, ADGRB2, ADORA1, AGAP2, AGAP3, AK5, APBB1, APLP1, ARHGEF10L, ARHGEF11, ARL8A, ASPNAT, ATN1, ATP1A2, ATP1A3, ATP2B2, ATP2B3, B3GAT1, BIN1, BRSK1, BSN, CADM3,
CALM1, CALM3, CAMK2A, CAMK2B, CAMKK2, CAMTA2, CARNS1, CBX7, CDK18, CEND1, CHN1, CLIP2, CLIP3, CLSTN3, CNTNAP1, CPLX1, CPLX2, CRTC1, CTIF, CTSF, DAAM2, DBNDD2, DGKZ, DIRAS2, DLG4,
DLGAP1, DNAJB2, DNAJC6, DNM1, EPB41L1, EPB41L3, FAIM2, FAM131B, FAM163B, FAM168A, FBXL16, FGF1, GABARAPL1, GABBR1, GABRA1, GABRD, GAS7, GDI1, GNAO1, GPRC5B, GRIN1, GRINA, HCN2, HPCAL4, IDS,
IGSF8, IQSEC1, IQSEC3, ITPK1, ITPKB, KCNA1, KCNA2, KCNC1, KCNC3, KCNH3, KCNJ10, KCNJ9, KCNT1, KIAA0513, KIF1A, KIF5A, LGI3, LMTK1, LMTK3, LYNX1, MADD, MAP1A, MAP3K10, MAPK8IP1, MAPK8IP2,
MAPK8IP3, MAPRE3, MBP, MCF2L, MINK1, MOG, MTSS2, MTURN, NACC2, NAPA, NAPB, NCDN, NCS1, NDFIP1, NDRG2, NDRG4, NFASC, NGEF, NRGN, NRXN2, NUCB1, PACSIN1, PAQR6, PDZD4, PEX5L,
PHYHIP, PI4KA, PIP5K1C, PKD1, PLEKHB1, PLEKHM2, PLP1, PNMA8B, PPFIA4, PPP2R2C, PPP2R5B, PRKAR1B, PRKCE, PRNP, PSD, PTGDS, QDPR, RAB3A, RALGDS, RAP1GAP, RASGRF1, RIMS3, RP5-1187M17.10, RPH3A, SBF1,
SCAMP5, SCN1B, SCN2B, SEPTIN4, SEPTIN5, SIK3, SIRPA, SLC12A5, SLC17A7, SLC1A2, SLC22A17, SLC25A23, SLC6A1, SLC6A17, SLC6A7, SLC8A2, SNAP25, SNAP91, SNCB, SNPH, SPOCK2, SPRYD3, SPTAN1, SPTBN4, STX1B,
STXBP1, SV2B, SYN1, SYN2, SYNGR1, SYP, TEF, THRA, TLE5, TMEM151A, TMEM151B, TMEM235, TNK2, TOLLIP, TOM1L2, TP53INP2, TPPP, TTYH2, TUBB4A, USF2, VAMP2, VSNL1, WBP2, ZER1, ZFYVE28

Gene set: Lambert Eaton myasthenic syndrome
